Organism: Homo sapiens
Source: MSigDB 2026.2.Hs, GO biological process

Members (24):
ADIPOQ, C1QC, CALCA, CASP8, CSF1, FADD, HCLS1, HSF1, ID2, IL34, INHA, INHBA, LIF, MIR145, MIR223, MIR486-1, PF4, PRKCA, PTPN2, QKI, RIPK1, TAOK3, TGFB1, TRIB1

Gene set: GOBP_REGULATION_OF_MACROPHAGE_DIFFERENTIATION
regulation of macrophage differentiation
Exact source: GO:0045649
